Compound: GSK554170A
Species: Homo sapiens
Database: DSigDB
Evidence: kinase inhibitor profiling, GSK panel

Targets (5):
- AKT1 (AKT serine/threonine kinase 1): 11.79% of control activity at 1uM
- AKT2 (AKT serine/threonine kinase 2): 10.65% of control activity at 1uM
- AKT3 (AKT serine/threonine kinase 3): 14.01% of control activity at 1uM
- IKBKE (inhibitor of nuclear factor kappa B kinase subunit epsilon): 9.72% of control activity at 0.1uM; 0.9% of control activity at 1uM
- PRKCH (protein kinase C eta): 2.22% of control activity at 1uM
